GO term: adenylylsulfate kinase activity
Species: Xenopus tropicalis
Database: Gene Ontology annotations
Description: Catalysis of the reaction: adenosine 5'-phosphosulfate + ATP = 3'-phosphoadenylyl sulfate + ADP + H+.
Identifier: GO:0004020
Synonyms: adenosine-5'-phosphosulfate 3'-phosphotransferase activity; adenosine-5'-phosphosulphate 3'-phosphotransferase activity; adenylyl-sulfate kinase activity; adenylyl-sulphate kinase activity
Parent terms: is a kinase activity; is a phosphotransferase activity, alcohol group as acceptor
Aspect: molecular function
Evidence codes: IBA biological aspect of ancestor; IEA electronic annotation

Genes annotated directly (2):
- papss1 (3'-phosphoadenosine 5'-phosphosulfate synthase 1): enables, IEA; IBA
- papss2 (3'-phosphoadenosine 5'-phosphosulfate synthase 2): enables, IEA; IBA
